neuron projection development (GO:0031175)
Caenorhabditis elegans, WormEnrichr library GO Biological Process GeneRIF Predicted zscore

Set type: genes predicted for the term from their co-expression with genes already linked to it

Genes (200):
aat-3, acy-1, aex-3, afd-1, agr-1, ajm-1, alg-1, apa-2, apl-1, arrd-4, atgp-1, attf-4, B0198.3, bam-2, bug-1, C02B10.3, C06B8.7, C11E4.6, C29H12.6, C35E7.4, cbp-1, cdh-1, cdh-3, cdh-9, ced-11,
ceh-20, ceh-6, cfi-1, chd-3, chd-7, che-3, chts-1, clc-8, cpna-5, crb-1, ctbp-1, daf-19, daf-3, ddr-1, ddr-2, dep-1, dex-1, dgk-1, dgn-1, din-1, dip-2, dlg-1, dpy-21, dys-1, ebax-1,
efn-2, egl-19, egl-30, egl-46, ephx-1, eri-12, exc-7, F07A5.4, F10E7.9, F10G8.8, F11D5.1, F25F8.1, F26F12.3, F28E10.1, F32B5.7, F33G12.6, F38B6.6, F42C5.9, F43B10.1, F46H5.4, F47G4.4, F52G3.1, F53B3.5, F54C8.6, F54E4.3,
fln-2, fmi-1, fmil-1, frm-3, frm-5.1, ftt-2, gid-2, gogo-1, gpb-1, grdn-1, H11E01.3, hbl-1, hlb-1, hlh-30, hst-3.2, igcm-1, igcm-3, inx-1, jac-1, jmjd-3.1, jnk-1, jph-1, K09F5.6, klc-2, kpc-1,
lad-2, ldb-1, let-526, lgl-1, lin-14, lin-17, lin-59, lrch-1, lrk-1, lron-11, mab-20, madd-2, magi-1, mapk-15, max-1, mig-10, mig-15, mig-38, mig-6, miz-1, mpz-1, myrf-2, nab-1, ncam-1, ncx-3,
nlr-1, nrx-1, nsy-1, osg-1, pha-4, plx-2, ptp-1, ptp-3, ptrn-1, R03H10.2, rga-2, rga-9, rig-1, rig-3, rpm-1, rrc-1, rsf-1, sad-1, sax-3, scd-1, sdn-1, set-19, shn-1, slo-1, sma-9,
spc-1, sup-12, sup-37, syd-1, syd-2, syd-9, syg-1, syg-2, T28D6.4, tag-278, ten-1, tln-1, toca-1, toe-4, tol-1, ttx-1, ttyh-1, unc-10, unc-16, unc-18, unc-2, unc-33, unc-36, unc-41, unc-44,
unc-5, unc-53, unc-6, unc-70, unc-73, unc-79, unc-83, vab-3, W01C8.5, W03G11.4, W06H8.6, wdfy-3, Y39G10AR.11, Y43F8C.3, Y54G2A.26, Y64G10A.7, Y67D8C.9, Y73F8A.5, Y75B8A.6, zag-1, zfh-2, zfp-1, ZK265.7, ZK287.1, zoo-1
